# Protein-Losing Enteropathies

Organism: Homo sapiens
Source: DisGeNET, all sources
Class: Disease or Syndrome

Score 0.3 or more (1):
CD55

Score 0.1 to 0.3 (10):
- DGAT1 (diacylglycerol O-acyltransferase 1)
- PLVAP (plasmalemma vesicle associated protein)
- MPI (mannose phosphate isomerase)
- BMPR1A (bone morphogenetic protein receptor type 1A)
- PIK3C2A (phosphatidylinositol-4-phosphate 3-kinase catalytic subunit type 2 alpha)
- PTEN (phosphatase and tensin homolog)
- ADAMTS3 (ADAM metallopeptidase with thrombospondin type 1 motif 3)
- ALG8 (ALG8 alpha-1,3-glucosyltransferase)
- COG8 (component of oligomeric golgi complex 8)
- CCBE1 (collagen and calcium binding EGF domains 1)

Score below 0.1, mostly text-mined (6):
- SERPINA1 (serpin family A member 1)
- ALB (albumin)
- FGFR3 (fibroblast growth factor receptor 3)
- IDO1 (indoleamine 2,3-dioxygenase 1)
- MEFV (MEFV innate immunity regulator, pyrin)
- PTPN11 (protein tyrosine phosphatase non-receptor type 11)

UMLS: C0033680
